Organism: Mus musculus
Source: Mouse Genome Informatics, Mammalian Phenotype annotations of single-gene genotypes

Genes whose perturbation gives this phenotype (2):
- Nkx3-1 (NK3 homeobox 1): Nkx3-1<tm1Mms>/Nkx3-1<tm1Mms> PMID:10215624
- Tgfb2 (transforming growth factor, beta 2): Tgfb2<tm1Doe>/Tgfb2<+> PMID:12220125

Phenotype: abnormal bulbourethral gland physiology
any functional anomaly of the small paired racemose (compound tubulo-alveolar) glands below the apex of the prostate in males, located posterolateral to the membranous portion of the urethra at the base of the penis, which produce a clear, salty, viscous secretion known as pre-ejaculate (aka as pre-ejaculatory fluid, preseminal fluid, or Cowper's fluid) upon sexual stimulation; this fluid is believed to lubricate the urethra for spermatozoa to pass through and neutralize traces of acidic urine in the urethra
Identifier: MP:0011781
Synonyms: abnormal bulbo-urethral gland physiology; abnormal Cowper's gland physiology; abnormal glandula bulbourethralis physiology; abnormal Mery gland physiology
Parent terms: is a abnormal male reproductive system physiology; is a abnormal male reproductive gland physiology; is a abnormal exocrine gland physiology
